Organism: Caenorhabditis elegans
Source: WormEnrichr library Coexpression Predicted GO Biological Process 2018
Set type: genes predicted for the term from their co-expression with genes already linked to it

Genes (200):
aat-5, abts-3, acr-19, acr-5, acy-2, aex-3, amt-3, bug-1, C09G1.4, cab-1, cal-4, camt-1, cat-1, ccb-1, cccp-1, cdka-1, cfi-1, cha-1, che-12, cho-1, ckk-1, ckr-2, clip-1, cmk-1, cpna-4,
cpna-5, cwp-5, daf-37, daf-4, daf-5, daf-7, dgk-1, dkf-2, dlk-1, dop-1, dop-2, dop-3, dop-5, dop-6, dyn-1, eat-4, egl-10, egl-2, egl-21, egl-47, egl-8, F10E7.9, F21D12.3, F54C9.7, fbxl-1,
flp-1, flp-11, flp-12, flp-13, flp-18, flp-3, flp-7, flp-9, frm-3, gap-1, gar-1, gar-2, gbb-1, gbb-2, gcy-15, glc-3, glr-5, gnrr-4, gpa-2, gpa-3, gpa-7, gpcp-1, grk-2, hda-4, hif-1,
ida-1, irk-1, ist-1, jnk-1, jph-1, K09E9.4, K11H12.9, kcc-2, kcnl-2, kin-1, klu-1, klu-2, kvs-1, lgc-31, lgc-39, lgc-41, lgc-46, lgc-50, lgc-56, lgc-57, lgc-58, lin-14, lin-59, lite-1, lron-14,
M03C11.1, madd-4, mapk-15, marc-5, mec-1, mec-18, mec-4, mef-2, mgl-2, mgl-3, mod-1, nca-2, ncx-4, ncx-5, nhr-6, nlg-1, nlp-1, nlp-14, npr-16, npr-18, npr-27, npr-28, npr-3, odr-10, odr-3,
olrn-1, pde-1, pde-3, pde-4, pdfr-1, pkc-1, plc-1, ptl-1, ptp-3, qui-1, rab-3, rbf-1, rga-6, rimb-1, sad-1, saeg-1, sbt-1, scd-2, sem-4, ser-3, ser-4, slo-1, slo-2, snet-1, sng-1,
snn-1, snt-3, snt-4, snt-5, sol-1, sta-1, svh-5, syd-1, tag-180, tax-6, tbc-16, tbc-8, tmc-1, tom-1, tpa-1, trk-1, trp-1, trp-2, twk-17, twk-29, twk-7, twnk-1, tyra-3, ubc-17, ubc-21,
unc-10, unc-103, unc-104, unc-108, unc-13, unc-14, unc-17, unc-18, unc-2, unc-25, unc-31, unc-36, unc-41, unc-43, unc-49, unc-53, unc-58, unc-64, unc-7, unc-73, unc-77, unc-79, unc-80, unc-9, vhp-1

Set: regulation of synapse assembly (GO:0051963)
